Organism: Xenopus tropicalis
Source: Alliance of Genome Resources disease annotations
Evidence codes: IEA electronic annotation

Associated genes (35):
- ncoa2 (nuclear receptor coactivator 2): implicated via orthology, IEA based on NCOA2 (Hsa)
- akt1 (AKT serine/threonine kinase 1): implicated via orthology, IEA based on AKT1 (Hsa)
- ccnb1.2 (cyclin B1 gene 2): marker via orthology, IEA based on CCNB1 (Hsa)
- camk2n1 (calcium/calmodulin dependent protein kinase II inhibitor 1): implicated via orthology, IEA based on CAMK2N1 (Hsa)
- grb2 (growth factor receptor bound protein 2): implicated via orthology, IEA based on GRB2 (Hsa)
- cd9 (CD9 protein): implicated via orthology, IEA based on CD9 (Hsa)
- prkcq (protein kinase C theta): marker via orthology, IEA based on Prkcq (Rno)
- akt2 (v-akt murine thymoma viral oncogene homolog 2): implicated via orthology, IEA based on AKT2 (Hsa)
- adipor1 (adiponectin receptor 1): implicated via orthology, IEA based on ADIPOR1 (Hsa)
- pam (peptidylglycine alpha-amidating monooxygenase): marker via orthology, IEA based on PAM (Hsa)
- stat1 (signal transducer and activator of transcription 1): implicated via orthology, IEA based on STAT1 (Hsa)
- rela (RELA proto-oncogene, NF-kB subunit): marker via orthology, IEA based on RELA (Hsa)
- ikbkb (inhibitor of kappa light polypeptide gene enhancer in B-cells, kinase beta): implicated via orthology, IEA based on IKBKB (Hsa)
- bin1 (bridging integrator 1): implicated via orthology, IEA based on BIN1 (Hsa)
- kdr (kinase insert domain receptor): marker via orthology, IEA based on KDR (Hsa), Kdr (Rno)
- ilk (integrin linked kinase): marker via orthology, IEA based on ILK (Hsa)
- ccnb1 (cyclin B1): marker via orthology, IEA based on CCNB1 (Hsa)
- braf (B-Raf proto-oncogene, serine/threonine kinase): implicated via orthology, IEA based on BRAF (Hsa)
- pik3cb (phosphatidylinositol-4,5-bisphosphate 3-kinase catalytic subunit beta): implicated via orthology, IEA based on PIK3CB (Hsa)
- clu (clusterin): marker via orthology, IEA based on Clu (Rno)
- igf1r (insulin like growth factor 1 receptor): implicated via orthology, IEA based on IGF1R (Hsa), Igf1r (Rno)
- adipoq (adiponectin, C1Q and collagen domain containing): implicated via orthology, IEA based on ADIPOQ (Hsa)
- myc (MYC proto-oncogene, bHLH transcription factor): implicated via orthology, IEA based on MYC (Hsa)
- camk2n2 (calcium/calmodulin-dependent protein kinase II inhibitor 2): implicated via orthology, IEA based on CAMK2N1 (Hsa)
- raf1 (Raf-1 proto-oncogene, serine/threonine kinase): implicated via orthology, IEA based on RAF1 (Hsa)
- map2k1 (mitogen-activated protein kinase kinase 1): implicated via orthology, IEA based on Map2k1 (Rno)
- pdgfa (platelet derived growth factor subunit A): marker via orthology, IEA based on PDGFA (Hsa)
- mapk1 (mitogen-activated protein kinase 1): implicated via orthology, IEA based on MAPK1 (Hsa)
- nfkbia (NFKB inhibitor alpha): marker via orthology, IEA based on NFKBIA (Hsa)
- ar (androgen receptor): implicated via orthology, IEA based on AR (Hsa), Ar (Rno)
- jun (jun proto-oncogene): marker via orthology, IEA based on JUN (Hsa)
- insr (insulin receptor): implicated via orthology, IEA based on INSR (Hsa)
- pdgfra (platelet derived growth factor receptor alpha): marker via orthology, IEA based on PDGFRA (Hsa)
- creb3l4 (cAMP responsive element binding protein 3-like 4): marker via orthology, IEA based on CREB3L4 (Hsa)
- fgf2 (fibroblast growth factor 2): implicated via orthology, IEA based on FGF2 (Hsa)

Disease: prostate adenocarcinoma
A prostate carcinoma that derives from epithelial cells of glandular origin.
Identifier: DOID:2526
Synonyms: adenocarcinoma of prostate; prostatic adenocarcinoma
Parent terms: is a prostate carcinoma; is a adenocarcinoma
